# abnormal lipid transport

Organism: Mus musculus
Source: Mouse Genome Informatics, Mammalian Phenotype annotations of single-gene genotypes

any anomaly in the directed movement of lipids into, out of or within a cell, or between cells, by means of some agent such as a transporter or pore

Genes whose perturbation gives this phenotype (1):
- Mirc13: Mirc13<tm1.1Mtm>/Mirc13<tm1.1Mtm> PMID:29093267

Further genes annotated to more specific terms (10):
- Apoa1 (apolipoprotein A-I)
- Hp (haptoglobin)
- Rxrb (retinoid X receptor beta)
- Mexis (macrophage expressed LXRa(NR1H3)-dependent amplifier of Abca1 transcription lncRNA)
- Abca1 (ATP-binding cassette, sub-family A member 1)
- Abca12 (ATP-binding cassette, sub-family A member 12)
- Apoe (apolipoprotein E)
- Abcg1 (ATP binding cassette subfamily G member 1)
- Apof (apolipoprotein F)
- Nceh1 (neutral cholesterol ester hydrolase 1)

Identifier: MP:0014608
Parent terms: is a abnormal lipid homeostasis
Child terms with annotated genes: abnormal cholesterol transport (10)
